Organism: Homo sapiens
Source: DSigDB
Evidence: text mining of abstracts

Genes named with it (15):
- ATP8A2 (ATPase phospholipid transporting 8A2): PMID 22306816, 23167304, 20570595, 21143371, 20210760, 21792575
- CDT1 (chromatin licensing and DNA replication factor 1): PMID 23126367, 23093043, 23748750, 20801498, 22568693, 22568693
- CYGB (cytoglobin): PMID 21692601, 21618679, 23591705, 23480885, 22674970, 21079055
- CYP2C8 (cytochrome P450 family 2 subfamily C member 8): PMID 24279856, 24044013, 23570358, 23380426, 22916724, 24096929
- F9 (coagulation factor IX): PMID 21392598, 22920489, 22562594, 24477045, 20333345, 24088206
- HLP (hyperkeratosis lenticularis perstans): PMID 23126367, 20421791, 21177984, 24986003, 24114622
- INS (insulin): PMID 24154787, 20802246, 23440622, 20123237, 20852754, 20664824
- MMEL1 (membrane metalloendopeptidase like 1): PMID 24510394, 21071697, 24922791, 21143371, 22628078
- P2RY2 (purinergic receptor P2Y2): PMID 20926753, 21138823, 21852599, 22080984, 23751937, 24371012
- PLA2G15 (phospholipase A2 group XV): PMID 23474908, 20007979, 22839520, 21718234, 23117664, 20828843
- PTGS1 (prostaglandin-endoperoxide synthase 1): PMID 21505714, 22119155, 22160013, 22160013, 22724411, 21062249
- SERPINA5 (serpin family A member 5): PMID 21884029, 24154566, 22129580, 21511430, 23229365, 22671583
- TFRC (transferrin receptor): PMID 23456409, 23456409, 24148324, 21075402, 22080986, 21392598
- VASP (vasodilator stimulated phosphoprotein): PMID 23903326, 23726090, 20194878, 24656538, 24154787, 23427948
- WDTC1 (WD and tetratricopeptide repeats 1): PMID 23771209, 22697589, 22220778, 21878045, 20956485, 22071958

Compound: Ticagrelor
